cellular response to peptidoglycan
Macaca mulatta, Gene Ontology annotations

Any process that results in a change in state or activity of a cell (in terms of movement, secretion, enzyme production, gene expression, etc.) as a result of a peptidoglycan stimulus. Peptidoglycan is a bacterial cell wall macromolecule.

Identifier: GO:0071224
Parent terms: is a response to peptidoglycan; is a cellular response to molecule of bacterial origin; is a cellular response to nitrogen compound; is a cellular response to oxygen-containing compound
Aspect: biological process
Evidence codes: IEA electronic annotation

Genes annotated directly (3):
- IRF5 (interferon regulatory factor 5): involved in, IEA
- TREM2 (triggering receptor expressed on myeloid cells 2): involved in, IEA
- RELA (RELA proto-oncogene, NF-kB subunit): involved in, IEA
